Organism: Homo sapiens
Source: Harmonizome dataset HMDB Metabolites of Enzymes
Set type: metabolite
Association: protein-metabolite associations by manual literature curation
Measurement: association by literature curation

Genes (34):
- MGLL (monoglyceride lipase)
- LIPG (lipase G, endothelial type)
- CD36 (CD36 molecule (CD36 blood group))
- PLB1 (phospholipase B1)
- P4HB (prolyl 4-hydroxylase subunit beta)
- LIPA (lipase A, lysosomal acid type)
- APOE (apolipoprotein E)
- CPT2 (carnitine palmitoyltransferase 2)
- MOGAT2 (monoacylglycerol O-acyltransferase 2)
- MTTP (microsomal triglyceride transfer protein)
- APOC3 (apolipoprotein C3)
- CPT1A (carnitine palmitoyltransferase 1A)
- APOA4 (apolipoprotein A4)
- PNPLA4 (patatin like domain 4, phospholipase and triacylglycerol lipase)
- APOA1 (apolipoprotein A1)
- DGAT1 (diacylglycerol O-acyltransferase 1)
- CPT1B (carnitine palmitoyltransferase 1B)
- PNPLA3 (patatin like domain 3, 1-acylglycerol-3-phosphate O-acyltransferase)
- PNLIP (pancreatic lipase)
- MOGAT1 (monoacylglycerol O-acyltransferase 1)
- MOGAT3 (monoacylglycerol O-acyltransferase 3)
- PNLIPRP1 (pancreatic lipase related protein 1)
- CETP (cholesteryl ester transfer protein)
- CES1 (carboxylesterase 1)
- LPL (lipoprotein lipase)
- LIPF (lipase F, gastric type)
- PNLIPRP2 (pancreatic lipase related protein 2 (gene/pseudogene))
- DGAT2 (diacylglycerol O-acyltransferase 2)
- CEL (carboxyl ester lipase)
- APOB (apolipoprotein B)
- APOA5 (apolipoprotein A5)
- LIPE (lipase E, hormone sensitive type)
- LIPC (lipase C, hepatic type)
- SLC27A1 (solute carrier family 27 member 1)

Set: TG(20:0/20:4(8Z,11Z,14Z,17Z)/18:3(9Z,12Z,15Z))
Link: http://www.hmdb.ca/metabolites/HMDB46146
